Organism: Homo sapiens
Source: miEAA, GO Annotations indirect mature

microRNAs (3):
- hsa-miR-1-3p
- hsa-miR-196a-5p
- hsa-miR-99b-5p

microRNA set: arginine catabolic process to glutamate (GO:0019544)
